FAM53B
Homo sapiens, miEAA, miRTarBase mature

microRNAs (18):
- hsa-miR-6809-3p
- hsa-miR-302d-5p
- hsa-miR-4778-3p
- hsa-miR-3943
- hsa-miR-6515-3p
- hsa-miR-627-3p
- hsa-miR-4768-5p
- hsa-miR-4753-3p
- hsa-miR-4311
- hsa-miR-1276
- hsa-miR-583
- hsa-miR-1236-3p
- hsa-miR-548c-3p
- hsa-miR-302b-5p
- hsa-miR-4707-5p
- hsa-miR-6833-3p
- hsa-miR-615-3p
- hsa-miR-130b-5p
